Kinase: FLT4 (fms related receptor tyrosine kinase 4)
Species: Homo sapiens
Database: KEA3, mentha library
Content: binding partners from mentha

Interacting proteins (28):
- HSP90AA1 (heat shock protein 90 alpha family class A member 1)
- TMEM52B (transmembrane protein 52B)
- PLVAP (plasmalemma vesicle associated protein)
- KDR (kinase insert domain receptor)
- NEDD4 (NEDD4 E3 ubiquitin protein ligase)
- MAS1 (MAS1 proto-oncogene, G protein-coupled receptor)
- ITGB1 (integrin subunit beta 1)
- SHC1 (SHC adaptor protein 1)
- GRB2 (growth factor receptor bound protein 2)
- LIPH (lipase H)
- VEGFD (vascular endothelial growth factor D)
- VEGFC (vascular endothelial growth factor C)
- IKBKG (inhibitor of nuclear factor kappa B kinase regulatory subunit gamma)
- EEF1A2 (eukaryotic translation elongation factor 1 alpha 2)
- PCDHGB1 (protocadherin gamma subfamily B, 1)
- TNF (tumor necrosis factor)
- LRRK1 (leucine rich repeat kinase 1)
- VSIG4 (V-set and immunoglobulin domain containing 4)
- NPY2R (neuropeptide Y receptor Y2)
- DUSP19 (dual specificity phosphatase 19)
- PTGER3 (prostaglandin E receptor 3)
- LGALS8 (galectin 8)
- ATF7IP (activating transcription factor 7 interacting protein)
- LGALS3 (galectin 3)
- PKM (pyruvate kinase M1/2)
- HSP90AB1 (heat shock protein 90 alpha family class B member 1)
- EPN1 (epsin 1)
- CHRM3 (cholinergic receptor muscarinic 3)
